Organism: Gallus gallus
Source: Gene Ontology annotations
Aspect: molecular function
Evidence codes: IBA biological aspect of ancestor; IEA electronic annotation

Genes annotated directly (1):
- SLC25A17 (solute carrier family 25 member 17): enables, IBA; IEA

GO term: FMN transmembrane transporter activity
Enables the directed movement of flavine mononucleotide (FMN) from one side of a membrane to the other.
Identifier: GO:0044610
Synonyms: flavine mononucleotide transmembrane transporter activity
Parent terms: is a nucleotide transmembrane transporter activity; is a carbohydrate derivative transmembrane transporter activity
